microRNA set: regulation of actin cytoskeleton organization
Species: Mus musculus
Database: miEAA, miRPathDB GO Biological process mature

microRNAs (2):
mmu-miR-186-5p, mmu-miR-142a-5p
